# L-phenylalanine metabolic process (GO:0006558)

Organism: Saccharomyces cerevisiae
Source: YeastEnrichr library GO Biological Process 2018
Set type: genes annotated to a Gene Ontology biological process

Genes (9):
PDC1 ARO8 ARO7 PDC5 PDC6 ARO10 THI3 ARO9 PHA2
